# condensed nuclear chromosome, centromeric region

Organism: Homo sapiens
Source: Harmonizome dataset COMPARTMENTS Curated Protein Localization Evidence Scores
Set type: cellular component
Association: protein-cellular component associations by integrating evidence from manual literature curation
Measurement: association by literature curation

The region of a condensed chromosome in the nucleus that includes the centromere and associated proteins, including the kinetochore. In monocentric chromosomes, this region corresponds to a single area of the chromosome, whereas in holocentric chromosomes, it is evenly distributed along the chromosome. (Gene Ontology, GO_0000780)

Genes (14):
NDC80 CENPA CENPC CCNB1 PLK1 AURKB CENPE KMT5B KMT5C SGO1 BUB1B SS18L1 REC8 BUB1
